Organism: Homo sapiens
Source: Enrichr library GO Biological Process 2026
Set type: genes annotated to a Gene Ontology biological process
Resource: http://www.geneontology.org/

Genes (56):
IL10, HDAC5, PIK3R1, VCAM1, IL6ST, ADGRG3, CLCF1, PIK3R2, RAG2, LYL1, PIK3CD, CD79B, KIT, SYVN1, SLC39A7, HDAC4, KLF6, RAG1, FNIP1, PLCG2, CR2, PTPRC, ZBTB7A, IL11, FLT3,
ITGB1, SLC25A5, HDAC9, AQP8, IL11RA, NHEJ1, ADAM17, PTPN2, HHEX, FLT3LG, CD79A, PTPRJ, DCAF1, TPD52, IRF2BP2, JAK3, PIK3R3, NFAM1, PAX5, MSH2, ITGA4, GPS2, IL4, DNAJB9, BLNK,
AICDA, MS4A1, RABL3, TCF3, CEBPG, TOP2B

Gene list: B Cell Differentiation (GO:0030183)
